Organism: Sulfolobus acidocaldarius DSM 639
Source: iModulonDB, dataset modulome
Method: independent component analysis of an RNA expression compendium
Expression variance explained: 0.81%

Member genes:
- abfD_1 (SACI_RS05255): Aromatic ring hydrolase, 4-hydroxybutyryl-CoA dehydratase [Secondary metabolites biosynthesis, transport, and catabolism]
- fabG_4 (SACI_RS05260): 3-keto-acyl-ACP reductase, SDR family oxidoreductase [Lipid transport and metabolism]
- aes (SACI_RS05265): Esterase, alpha/beta hydrolase [Lipid transport and metabolism]
- Saci_1106 (SACI_RS05270): Lysophospholipase, alpha/beta hydrolase
- Saci_1108 (SACI_RS05280): Acyl-CoA dehydrogenase [Lipid transport and metabolism]
- fadJ_2 (SACI_RS05285): Crotonyl-CoA hydratase/(S)-3-hydroxybutyryl-CoA dehydrogenase (E12) [Lipid transport and metabolism]
- gloB_1 (SACI_RS05290): MBL fold metallo-hydrolase [Function unknown]
- Saci_1111 (SACI_RS05295): Acyl-CoA synthetase [Lipid transport and metabolism]
- nrdB (SACI_RS05300): R2-like ligand-binding oxidase, ribonucleotide reductase small subunit [Nucleotide transport and metabolism]
- Saci_1113 (SACI_RS05305): Acyl-CoA dehydrogenase [Lipid transport and metabolism]
- fadA (SACI_RS05310): acetyl-CoA C-acetyltransferase [Lipid transport and metabolism]
- adhT_3 (SACI_RS05315): alcohol dehydrogenase [Energy production and conversion]
- nlhH (SACI_RS05320): Acyl-CoA esterase, alpha/beta hydrolase [Lipid transport and metabolism]
- glpK1 (SACI_RS05325): glycerol kinase GlpK [Nucleotide transport and metabolism]
- glpA_1 (SACI_RS05330): glycerol-3-phosphate dehydrogenase (FAD) [Energy production and conversion]
- Saci_1119 (SACI_RS05335): carbon monoxide dehydrogenase [Energy production and conversion]
- Saci_1120 (SACI_RS05340): 3-hydroxybutyrl-CoA epimerase [Function unknown]
- Saci_1121 (SACI_RS05345): acetyl-CoA acetyltransferase [Lipid transport and metabolism]
- Saci_1122 (SACI_RS05350): Acyl-CoA synthetase [Lipid transport and metabolism]
- SACI_RS05455: hypothetical protein [Energy production and conversion]
- SACI_RS08040: hypothetical protein
- SACI_RS11725: hypothetical protein
- Saci_1990 (SACI_RS09625): hypothetical protein
- Saci_1992 (SACI_RS09635): winged helix-turn-helix transcriptional regulator, CRISPR-Cas associated [Transcription]
- SACI_RS11955: hypothetical protein

iModulon: FadR iModulon
Regulator: FadR
Function: Fatty acid degradation
Category: Misc Metabolism
Overlap with the known regulon: precision 76%, recall 79%
